Organism: Homo sapiens
Source: Harmonizome dataset GO Biological Process Annotations 2015
Set type: biological process

Genes (303):
ZBTB46, DHX58, THOC5, LTF, LYN, IHH, MYC, CDK6, MERTK, TGFB2, STAT5A, THOC1, LAX1, GCSAM, BCL6, CD274, CEBPB, IL2RA, TRIM38, SKIC8, RBM15, TFF2, GAL, COL3A1, PTPN2,
CUL4A, NF1, KITLG, NFKBIA, SOX11, SOX9, BMP5, PHPT1, TSC22D3, ANGPT1, PPP3CB, THBS1, CR1, C5, CACTIN, DAB2IP, NDFIP1, TGFB3, ABR, SOCS5, HLA-E, BPI, GPR55, SFTPD, OLFM4,
LILRB4, PRDM1, CNR2, BCR, ELF1, XCL1, PTK2B, PPM1B, PAF1, FADD, CD55, UBASH3A, FOXP3, NR1D1, NR1H2, HOXA5, PPARG, PTPRC, CXCR2, CARTPT, NLRP6, SAMSN1, ZC3H8, ACOD1, BTLA,
IRAK3, ATM, AXL, PF4, KLF13, IL2, HOXA7, PTPN6, GPER1, LMO2, APOA1, CD300A, TIPE2, TNF, BANK1, CBLB, RAB7B, RARA, CCL25, VSIR, PDCD1LG2, TNFRSF21, IFNL1, TGFB1, IL7R,
HLA-G, JAK3, LRRC17, MEIS2, IL20RB, PADI2, NOD2, PTPN22, ZNF675, PDPK1, IDO1, LAG3, FOXF1, DUSP10, BST2, CTNNB1, AMBP, GPX1, PGLYRP3, CNR1, C1QC, C4BPA, DLG1, ADCYAP1, TLR4,
CD59, HMGB3, NFKBID, BCL10, MAFB, CCL21, FLT3, CXCL12, IL33R, ALOX15, RPS19, PGLYRP4, SERPINB9, INPP4B, CTLA4, TSPAN32, SCGB1A1, MILR1, FAS, C4BPB, GATA2, IFT54, BPIFB1, HLA-DOA, CCL3,
NR1H3, NRARP, LRRC32, TRIM27, TRAFD1, CCR2, TNFSF4, DUSP3, VSIG4, MIF, MMP28, MICB, MEIS1, PLCB1, N4BP2L2, CD37, MIXL1, THY1, ADORA1, BTN2A2, CASP3, CD86, IRF3, IFIT1, LILRB1,
IRF1, DTX1, SLA2, SPINK5, ZFP36, HOXA9, PLCL2, RABGEF1, HES1, FCRL5, MICA, TOB2, GLI3, IL33, PAWR, TIGIT, HTRA1, IL31RA, BMP4, GPR68, C5AR2, FSTL3, FCRLB, NOTCH1, RC3H1,
PTPRJ, CD276, GREM1, TNFRSF14, CIB1, NFKBIL1, LOC102725035, IL12B, SELENOS, IFNA2, APOA2, TYRO3, DLL1, CD74, GPAM, ARRB2, IRF4, ZC3H12A, FCER1G, HOXB8, PAG1, IL10, HES5, C1QBP, LGALS3,
PGLYRP2, APCS, PGLYRP1, TNFAIP3, SOCS6, VTCN1, LST1, INHBA, WASL, ERBB2, TAPBPL, PSMB4, TMEM176B, TNFRSF13B, PDE5A, TLR3, CD46, CCL2, PRMT1, ZFPM1, TARBP2, HMOX1, RHBDD3, GABPA, EIF2AK2,
ADIPOQ, PCBP2, PTGER4, TWIST2, IL4R, SHH, TSPAN6, APOD, MNDA, LDB1, NLRX1, FOXJ1, PRNP, TMEM176A, CYLD, IFI16, INS, NLRC5, HLA-DOB, IFNB1, HLX, IL27RA, FER, LPXN, F2RL1,
SERPINB4, TLR9, CCL28, LEO1, CTR9, GLMN, INHA, FBXO7, ZBTB16, TBC1D10C, PELI1, PIK3R1, GPX2, STAT5B, LGR4, MUL1, CDC73, STAT6, ADAR, SFRP1, A2M, ITCH, IL4, SERPING1, SLIT2,
ADA, PIK3AP1, ID2

Set: negative regulation of immune system process
Any process that stops, prevents, or reduces the frequency, rate, or extent of an immune system process. (Gene Ontology, GO_0002683)
Link: http://amigo.geneontology.org/amigo/term/GO:0002683
